Experiment (factor, cell type, genome): NFIC HEPG2 HG19
Species: Homo sapiens
Database: ChEA3, ENCODE ChIP-seq library
Content: genes bound by the factor in one ENCODE ChIP-seq experiment

Putative targets (1385):
FBXL9P, NEK10, VNN3P, WASHC2A, PART1, LRRC59, SDHAF2, SRSF5, MDM4, USP16, RPP40, COX18, PMS2, PEX14, PSMD11, MRPS17, ZNF223, GNPTG, STXBP4, PRPF31, NUP85, SMG7-AS1, RRP15, SEC23IP, DCP1A,
MED11, FDPS, SLC25A44, TIMM9, INTS12, NMT1, HIBADH, ATG16L1, METTL1, NHSL1, MIS18BP1, TTC32, AP2S1, ZNF79, RNU4ATAC, PEMT, SNRNP27, FBXW9, CACYBP, MFSD1, FBXL12, UPF2, RSPH3, CCDC88A, CALCOCO1,
STX16-NPEPL1, LLPH, CUL4A, TOMM34, CDK11B, ZNF530, MIR3178, TMX3, CEBPZ, USPL1, CNST, TFRC, RPL35, ZCCHC4, EAF1, SEM1, GTSE1, DNAJA2, GFM2, DPP8, SLC17A2, RPL9, RPS6KB2, NABP1, ZC3H3,
CCDC47, UBL5, UBL7, RPS14, EIF4G2, HBS1L, RBM45, OPA1, NCAPH2, SERINC1, KIAA0586, EIF3L, H2AX, FTO, NUBPL, THPO, SLC1A5, SPPL2B, NAA80, CTU1, AMZ2P1, CBLL1, ZMAT2, SLC25A46, ZSCAN9,
ERCC3, STAG1, ADAR, ZNHIT2, LIPT1, PPCDC, COX7B, MIR4453, NUP42, IRF3, GADD45A, CWC22, FARS2, ZNF605, APOF, RPL31, RBM28, KRTCAP2, CRCP, ADPRS, NME6, ZNF451, BBS1, SRSF11, EPRS1,
SGF29, TRNAU1AP, ELOVL6, SRP9, TOMM20, DNAJC19, MILIP, WASHC2C, GUF1, ADCY10, ABCF3, UBE3B, M6PR, PIH1D2, HELQ, ZNF3, PIGG, VTRNA1-3, SLC25A11, AMD1, FUT6, MTF2, DRG2, EIF3F, RNF121,
HNRNPD, TTC5, SFPQ, TMEM69, E2F3, ATF6B, ACADVL, U2SURP, NDUFB9, RPL36AL, SERPINA12, PRDM10, SLC25A3, FASTK, THUMPD3, TUBD1, AAAS, SNHG5, APPL2, TBCD, MRPS18C, HNRNPH2, KRR1, SLC25A32, PIGM,
GAR1, N4BP2L1, CCNK, KBTBD7, MIR1538, NUBP1, EIF3H, NDUFB1, TRPC4AP, SP140L, PRORSD1P, XRCC5, NOP10, CCDC77, GSTA4, KIF11, ZNF512, SNORA57, VTRNA1-2, DPF2, YJU2, DDB1, ALG1, ECSIT, ZFYVE27,
CLDN12, NDUFB7, PRMT9, EXOSC1, AAMP, RPL26L1, TUBB2A, TBCCD1, UFL1, FRG1, ING4, VMA12, SF1, NDC80, DUS4L, OSGIN1, HSCB, AARS1, ISG20, ALG10B, CWC15, LIN37, ZBED11, NUFIP2, NAGK,
YIPF2, SERPINA11, CCDC137, ZKSCAN4, SF3B5, SF3B2, DHX38, RPS27, ATG4B, DDX18, BRWD1, NEK3, ZMPSTE24, TLE6, ZNF384, COQ10B, FAM168B, BAK1, ERGIC2, PSMC5, BATF2, MYLK-AS1, EPS8, PARL, MARS1,
HARS2, ZNF552, CENPK, TATDN1, NDUFAF4, RPS10, PLS1, GLOD4, NOL8, TTC1, MIPOL1, ZNF282, NSMCE2, LARP4, KBTBD4, DCAF1, EEF2, FASTKD4, TMED1, A1CF, WSB1, ZSCAN16, BUB1B, CDC23, COPE,
RPL27, ARMC1, RNF8, STOML2, SCNM1, OS9, ZNF230, ATG5, SNAPC3, PSMD6, DNM1L, POLR1C, ZNF256, GNL3, RPL24, STYXL1, ALG5, SMCR8, ATP5MC3, ACBD3, EIF2B1, SAR1B, POLR2D, AFMID, TMEM167A,
NUDT9, ARSK, RAD1, RNASEK, RBM5, DNAJC2, TM4SF5, UTP15, BRMS1, RPL10A, ELMOD2, RPL30, POC5, CIPC, NCAPG, AP1G1, VAC14, NHLRC3, PSMG3-AS1, SUCLG1, ACBD5, ZNF543, NRBP1, H2AZ1, SLC7A11,
SULT2A1, TRMT1, ACOT8, TBX3, TK1, PUS3, RNF10, MRPS27, RPS16, TUBG2, RPS6, TOP3B, CDCA2, CDKAL1, PUS1, CCNA2, PGS1, FBXO22, ZNF277, LRR1, MRPL35, DUS2, KIF18B, TIAL1, ITIH2,
RNF41, ZNF689, ZNF391, PRKDC, SMARCAL1, BIRC5, ZNF184, SLC13A5, HSD17B11, ANKRD1, TRIAP1, TTC33, STAMBP, IFNAR1, PAFAH2, WDPCP, SEC23A, TNFRSF19, PPIL4, SEPTIN7P2, C5, SSR1, EMC2, NAGPA, TRMT44,
RNF130, UCKL1, TBC1D19, ATG9A, MCM4, GGA1, ATF2, ACAT1, FGA, NOP14, THOC2, LIG4, ARF4, ZNF599, ZNF771, RBM26-AS1, UBE2T, RMRP, CTDSPL2, MAGOHB, RNASEH1-DT, RTN3, TUBGCP6, GTF2B, SNRNP200,
AURKAIP1, CLPP, ACAD9, NUP107, DDX6, RPS25, RCHY1, TESK2, NOC4L, VTI1A, ETFDH, FBXO9, RBPJ, TUBGCP3, TMEM106B, EXOSC6, WDR70, SLC60A2, LRRC61, COPS7B, SCYL3, MIR320A, SDR39U1, YKT6, CRBN,
SPATA41, SERP1, APEX1, CGGBP1, VMP1, TIMMDC1, BAG4, NR1H2, EIF3I, FKBPL, BMS1P4, LRRC41, NUP54, RPL28, MRFAP1L1, RNF43, LSM7, KCTD5, METTL4, COX11, MED15, INTS1, EIF1B, DYNC2I2, SNRPB2,
ZC3H13, CIAO2A, SAE1, EMC3, GOLGA1, RFC3, MRPL17, GTPBP4, CLEC16A, ANAPC13, PNKP, SLC35E3, PPFIBP1, RAD18, SUMF2, TBCC, MRPS9, DNAJC8, RBM48, GATB, TOP2A, RNF149, ERLEC1, INTS13, SMG5,
PDCD10, KANSL3, S100A13, DZANK1, SERPINA6, BRCA1, VTA1, ASPM, NOM1, ZNF143, TOMM70, MTERF1, RPS10-NUDT3, PARK7, NFE2L2, PA2G4, CDC42, FKBP14, GOLGA4, SRFBP1, USE1, CRTC2, SLC7A6OS, TMEM18, INPP5K,
KRABD5, CSNK1G3, COQ4, TSG101, LTV1, ANKRA2, FGG, RAB14, SLC45A4, GHRL, DDX23, TFIP11, MCL1, ZNF26, EEF2K, SLC30A6, TSEN15, KIF20A, SIRT1, LGALS8-AS1, GTPBP8, PMVK, LRSAM1, ADH6, ZNF148,
LONP2, ZER1, SLIRP, AAGAB, KLHDC3, MON1B, PRKCSH, ZZZ3, CYP4V2, IFT80, ZNF350, DDX51, PDF, TDG, VCF1, CDK4, IFT38, ZNF572, TIPIN, TXNIP, GATC, H2BC14, PNPT1, TUBA1C, USP32,
GART, SSBP1, APH1A, MED20, COASY, SPTLC1, SGO1, RFC5, NDUFA9, DNTTIP2, WDR24, NBR2, INTS5, SRF, ECD, NDUFA2, JUNB, SLC25A38, NOP58, HAAO, MEPCE, PPIH, ALG3, MRPL45P2, SOX9,
HELB, LRCH4, JPX, TACO1, B3GAT3, DMAP1, NKAPP1, BCL6, SUMO2, TNFAIP1, MRPL3, AFF4, KIAA1143, GOSR1, SKP2, DHX35, CLPB, APOC2, ZDHHC4, CHCHD1, ANAPC2, EIF1AD, KDM4D, ZFYVE26, MRPS34,
KDM4C, TAF1B, GADD45B, BABAM2, ARL6IP1, BTG1, KANSL2, CP, SDHAP3, PYROXD2, SYS1-DBNDD2, PLD3, RAD51C, COMMD9, ZC3HC1, DDX17, AASDH, WASHC5, MINDY3, ACOX3, TRAIP, ZNF69, MRPL33, CDK5RAP1, ZNF564,
CBX1, LDHA, SUPT16H, NAT9, GHITM, TMEM41A, CNKSR3, KAT8, PTGR2, CCT8, DPAGT1, AGPS, PRMT7, MARCHF8, TIMM10B, OSGEP, CES1, RPN1, PIPOX, LACTB2, GOT1, ICE2, IDI1, PPP2R3B, TOMM22,
ARL8B, GMNN, FAM120AOS, MAN2C1, TIMM10, AKAP10, ELL2, MED18, SCRN2, DZIP3, ITGB3BP, MTMR14, NKIRAS2, CENPH, XRCC4, FANCD2, FSIP1, TOR1A, EXOC2, METTL6, ZNF846, TMEM126A, SSR3, PMM2, NUP43,
TFB1M, NPLOC4, RNF7, MTG2, XPNPEP3, NOP53, ZNF622, GINS1, H2BC13, SUB1, TSC22D4, BPNT1, RFXANK, SIRT6, POLH, ASNSD1, PRCC, ENY2, MEP1A, CEP295, GOLT1B, CDKN1A, ZNF781, DLGAP1-AS1, MRPS21,
YIPF5, HNRNPH1, AMDHD2, CNBP, RPS3, DBI, RNU11, DNAJC9, PIGT, CASP8AP2, MRPL2, FGFR1OP2, VPS72, TINF2, FKTN, BLOC1S1, ZNF92, KPNA2, UBXN8, PSMA3, FAHD1, RPS15, HMGB2, UEVLD, PHAX,
IFT20, NARS1, PABPC1, RBM4, DRAM2, BLOC1S6, ZC3H4, SKA3, SLC36A1, EAF2, MYBBP1A, CCDC9, MRPL21, RPPH1, NDUFS3, EIF3M, FAHD2A, GTF2H3, WASHC2EP, ATP5MF, RABGGTB, NDUFS4, RAD9B, NDC1, UGT2B4,
TTC17, DNAJA1, KCTD20, ADH4, NUDCD3, LAMP1, ZNF394, E2F6, SERTAD1, MED1, CSNK2A1, METTL2B, TRIM4, SCAND3, PDP2, SNHG12, MRPL19, BBS4, HAGH, OTUD7B, COA3, UTP23, ZFYVE1, COMMD2, ZNF526,
CCDC86, HNRNPA1L2, PTRH2, MAP3K13, NDOR1, MYO19, PIGL, RPE, CLNS1A, NSUN6, AP5M1, HAX1, TMEM115, SNIP1, RPS9, DSTYK, LAMTOR2, CENPQ, SAMHD1, HASPIN, AKR1A1, NAA20, RPL11, TRUB1, RPF2,
SPRYD4, MGAT2, VEZT, SRSF10, ZNF425, KLHL28, STK11IP, RNF144B, HLTF, TBC1D8B, FARSB, MNAT1, NUP214, CWF19L1, CLU, MRPS14, SF3B1, HACL1, MMUT, TRIP4, TARDBP, BDH1, PIGK, BABAM1, TTLL5,
IFNGR1, TKFC, HMGA1, FBXL20, CHCHD2, EXOC5, ZNF337, COG2, ASGR1, SERPINB9, ATF4, TUT1, POFUT3, MRPL47, TMCO1, DCLRE1C, ATP6V1H, SCARNA2, NLRC4, LAMTOR1, PPP1R15B, MRPL45, DCK, TMEM79, CTNNB1,
TVP23B, COPS5, MLX, GTPBP10, MYL12A, RPUSD3, NDUFS1, AARS2, NSRP1, RUVBL1, MPZL3, SIRT4, BYSL, SMARCD2, PRDX2, MCCC1, SASH1, NDUFA13, ERCC1, LSR, CDC42EP4, YIPF3, RPL10, LDHD, UQCRB,
TET1, MRPL20, HUS1, CCAR1, THADA, BNIP1, ATP2B4, POGZ, SAP30BP, CCDC163, PREPL, TAF11, RALGAPA1, SUMF1, RAD54L, CLCN7, MKRN2, POLQ, SCFD2, RANBP6, RANBP2, POLR1F, SNRNP48, DHX8, NOSIP,
ACTR2, MAK16, AFG1L, DVL2, UBE2D2, ERLIN2, IPO11, KATNA1, PCID2, ATP5MF-PTCD1, UBE2B, YTHDC1, MFAP1, NEU1, ABCC10, VPS4B, SPOP, TRMT2A, SNRPF, ZDHHC16, HIGD2B, SUPT3H, SNHG1, POLR2B, TFB2M,
GPATCH3, POLE4, SRP19, NRDC, MRPL50, ZNF252P, DPH3, CASC3, PRPF3, FOXRED2, DHX36, UBR2, FAU, G2E3, HYAL3, ARV1, TOMM6, HPD, NOL9, BOLA3-DT, CCAR2, ZNF268, RPL26, LYSMD1, TMEM184C,
SACK1D, PHOSPHO2, PRPF38A, RPTOR, RACGAP1, POLL, GTF2H1, PEX19, TRAPPC2L, ZC3H10, UCHL5, NOA1, RPL38, COPS2, ZNF142, HERPUD2, TNFRSF10B, TRAPPC2B, ZNF620, SELENOT, SNRNP35, SLC67A2, ZNF461, EIF3D, C1D,
SPHK2, HJURP, VPS11, ZBED8L, PRR14L, NGLY1, VTRNA1-1, NOLC1, ELF3, DFFA, STAM, RNF185, SOAT1, DNAJB9, LCMT1, MAGOH, CD2AP, NR1I3, COXFA4, RGS5, CWC25, CLTA, AIMP2, H1-10-AS1, ITPR1,
GTF3C6, DCAF10, DHODH, YIPF4, NDUFAB1, CUEDC1, MRPL58, COMMD4, SLC19A2, RPL37, PDSS2, RNPC3, MED4, TTC27, RPS21, SP5, PSME3IP1, HEATR1, CTNNBL1, NMNAT1, TRMT61B, TM2D3, THOC1, TXNDC12, RPRD1B,
ZNF408, RPS7, NPC1L1, BBS10, FOXA2, CRADD, RBM34, ZNF562, NDUFA12, CILK1, ANAPC16, MRPL49, SNHG8, MRPS35, RARS1, GAS5, NOC3L, WDR31, DPP9, COX7A2, COIL, NXF1, SASS6, KIF15, UBE4A,
METTL2A, HSPE1, PIK3R4, ERCC5, CWF19L2, RPL13AP5, ATG14, ERP44, THAP5, PSMD1, NDUFAF1, C2CD5, CAGE1, SEPHS2, TMEM203, SETDB1, HINT3, SOCS2, VPS29, MTMR9, TBCE, HIRIP3, RIOK1, PPOX, RFT1,
ZNF271P, ZW10, DHX34, AIFM2, CKAP5, RPL41, CCDC66, DEPDC7, SECISBP2L, RNFT2, STX16, NDUFB6, ELP3, MRPS31, RNF4, XPC, HAT1, KRT8, TCEA1, CDK11A, STT3A, SEC13, OPA3, PAH, KLHL20,
COA4, CPSF1, POLR1H, NUDT13, FARSA, SMU1, TMEM170A, ATF7IP2, FKBP2, ALS2, YME1L1, OAZ1, LANCL1, RRS1, GUSBP4, ZFP1, PPP2CA, TFAM, ALDH7A1, ATAD5, H1-10, VIRMA, GGA2, RAB8A, RECQL,
RPS3A, IGHMBP2, VPS50, LEO1, RPS19BP1, CMTR1, UMPS, MRPL27, FAM186A, SDAD1, PDE4A, GOT2, SLC33A1, CCDC191, BLOC1S2, TAF2, UROD, MRPS33, BUB1, DNAJC25, NECAP1, EIF2D, SUPT5H, SSNA1, SPRY1,
TRIM25, EEF1A1, KAT5, NUP62, CPE, ZNF776, ZCCHC8, MIR3928, ZNF547, CCDC43, ADH5, TPP1, PRMT3, TXNL1, MCM8, SNHG9, CSTF3, LSM3, FAM204A, FAF1, PSMB7, RPS24, SNHG3, GALE, HSPE1-MOB4,
ALKBH3, PKM, CDK7, CDC123, PYGO2, IER2, PUM3, RPS13, CDON, SF3B3, WDR4, CBR4, COX7C, TERF2, SEC31A, MAPKAPK3, NUP35, TEFM, PPP1R8, SLC30A9, RPS20, ZSCAN12, CCL15, ELOF1, VPS33B,
CCT3, GOPC, POLR3D, PRKAG1, SF3A3, TTR, CCT5, SAP30, PAAF1, KIAA1586, EFCAB7, PSMD3, CDK1, CAPNS1, EIF2B3, ZBTB40, DNAJC25-GNG10, LUC7L, BRIP1, ABT1, RALA, XRCC2, IFRD2, LARS1, SNRPE,
LINC00479, MTMR2, POT1, C8A, SLC7A5P2, LRRC40, MMACHC, YTHDF2, LONP1, NCOA4, RPL32, CCDC34, RIT1, SEC22B, NOB1, DTWD1, UPP1, PLK1, DDX41, SDHC, CCNG1, SLU7, TRIM52, COPZ1, ERI2,
RPL34, SLC4A2, LRBA, STRIP1, DIS3L2, GBF1, MRPS16, DDX21, RPL13A, RSL24D1, IQCH, USP39, B3GNT3, MRM3, COPB1, NSUN3, TRMT10C, DYNLT1, MRPS10, MED17, CCDC121, AKIRIN2, WARS2, NEU4, GARS1,
IPPK, THSD1P1, MTERF4, SMG8, SGO2, SPTY2D1, ALKBH7, ZNF205, NUP155, FAM149B1, ZNF644, NIP7, ANKRD40, DDX19A, DLEU1, DHDDS, RPP38, TBC1D13, HSF2, TAF1A, AQR, MIR3655, TTC31, IK, TAB1,
METTL18, MRPL24, PXT1, COPS7A, AFTPH, KARS1, CDCA5, SNRPA1, SMNDC1, IARS1, MIR3175, PRKN, ANKS4B, MIR1539, RBM8A, SYF2, ZNF507, CEP120, DTYMK, TTC21B, TUFM, YAE1, CHD1L, AGMAT, ALKBH2,
MED23, CEP290, API5, MBTPS2, RCC1, COPS4, NKAP, DNMT1, RNU12, RBMX, RPLP0, GPR107, CYB561A3, FEN1, SCO1, ETV5, RFC1, ZSCAN30, ALKBH1, RIDA, ANKRD37, PEX12, KLHDC4, ZCCHC9, JPT1,
AMACR, VPS33A, CLCN3, IGSF23, UIMC1, GFM1, OXSM, VPS25, GFER, PLIN2, MIR4522, SRPK1, TMEM214, MUS81, TEX10, RPS2, RBL1, GPATCH4, ATR, GOLGA5, MRPL38, PBK, CD164, ATF6, TMEM126B,
ATP5F1B, XTBD1, NFX1, EXOC1, STK16, RBSN, ABHD13, THAP6, ZNF300, HIGD2A
